Organism: Mus musculus
Source: miEAA, miRWalk GO mature

microRNAs (1):
mmu-miR-541-5p

microRNA set: GO0051539 4 iron 4 sulfur cluster binding
